Organism: Mus musculus
Source: Mouse Genome Informatics, Mammalian Phenotype annotations of single-gene genotypes

Genes whose perturbation gives this phenotype (3):
- Nr4a3 (nuclear receptor subfamily 4, group A, member 3): Nr4a3<tm1Omc>/Nr4a3<tm1Omc> PMID:11784868
- Slc12a2 (solute carrier family 12, member 2): Slc12a2<sy-ns>/Slc12a2<sy-ns> PMID:10401008
- Sox2 (SRY (sex determining region Y)-box 2): Sox2<ysb>/Sox2<ysb> PMID:15846349; Sox2<lcc>/Sox2<lcc> PMID:15846349; Sox2<tm1Rlb>/Sox2<ysb> PMID:15846349; 1 more

Phenotype: abnormal sulcus ampullaris morphology
any structural anomaly of the transverse groove on the membranous amupulla of each semicircular duct, where the nerve enters the ampullary crest
Identifier: MP:0000046
Synonyms: abnormal ampullary groove morphology; abnormal ampullary sulcus morphology
Parent terms: is a abnormal inner ear morphology
